deUFMylase activity
Mus musculus, Gene Ontology annotations

A thiol-dependent isopeptidase activity that cleaves UFM1 from a target protein to which it is conjugated.

Identifier: GO:0071567
Synonyms: UFM1 hydrolase activity
Parent terms: is a cysteine-type peptidase activity; is a ubiquitin-like protein peptidase activity
Aspect: molecular function
Evidence codes: IBA biological aspect of ancestor; IDA direct assay; IEA electronic annotation; IMP mutant phenotype; ISO sequence orthology

Genes annotated directly (2):
- Ufsp1 (UFM1-specific peptidase 1): enables, IDA PMID:17182609; IDA PMID:18321862; IMP PMID:20018847; IBA; 2 more
- Ufsp2 (UFM1-specific peptidase 2): enables, IDA PMID:17182609; IDA PMID:21228277; IMP PMID:33372156; IBA; 2 more
